microRNA set: GO0042981 regulation of apoptotic process
Species: Mus musculus
Database: miEAA, miRWalk GO mature

microRNAs (55):
mmu-miR-125b-5p mmu-miR-15a-5p mmu-miR-449a-5p mmu-miR-34a-5p mmu-miR-301b-3p mmu-miR-200a-3p mmu-miR-451a mmu-miR-19b-3p mmu-miR-136-5p mmu-miR-9-5p mmu-miR-93-5p mmu-miR-758-3p mmu-miR-340-5p mmu-let-7c-5p mmu-miR-181a-5p mmu-miR-21a-5p mmu-miR-155-5p mmu-let-7b-5p mmu-miR-16-5p mmu-miR-30e-5p mmu-miR-124-3p mmu-miR-122-5p mmu-miR-106b-5p mmu-miR-195a-5p mmu-miR-146b-5p
mmu-miR-190a-5p mmu-miR-34b-5p mmu-miR-709 mmu-miR-145a-5p mmu-miR-221-3p mmu-miR-181a-1-3p mmu-miR-541-5p mmu-miR-10a-5p mmu-miR-7b-5p mmu-miR-497a-5p mmu-miR-34c-5p mmu-miR-142a-3p mmu-miR-324-3p mmu-miR-17-5p mmu-miR-24-3p mmu-miR-29b-3p mmu-miR-101a-3p mmu-miR-210-3p mmu-miR-199a-5p mmu-miR-503-5p mmu-miR-425-5p mmu-miR-297a-5p mmu-miR-149-5p mmu-miR-103-3p mmu-miR-26a-5p
mmu-miR-362-5p mmu-miR-223-3p mmu-miR-134-5p mmu-miR-466h-5p mmu-miR-146a-5p
